Transcription factor: NR1H2 (nuclear receptor subfamily 1 group H member 2)
Species: Homo sapiens
Database: ChEA3 tissue library, adipose
Content: genes co-expressed with the factor in samples of this tissue

Co-expressed genes (300):
DPP7, NME3, DVL1, FBXW5, RBM42, STK11, GAS2L1, ABHD17A, MBD3, RFNG, TRMT61A, CPTP, UBXN6, MCRIP1, CTBP1, GIPC1, LRP3, PFKL, CSNK1G2, IRF2BP1, ZGPAT, CACTIN, STRN4, KIAA2013, ZNF768,
SLC75A1, SSBP4, SCAND1, GTPBP6, YIPF2, BTBD2, PIGQ, TMUB1, SLC38A10, CORO1B, TSR3, RNH1, ZNF524, AXIN1, FBXL15, ZFTRAF1, MAP3K10, TSSC4, E4F1, LRFN4, BAD, MZT2B, UBE2J2, CENPB, POLRMT,
ZNF787, MRPL41, RABL6, CHLSN, TOLLIP, MAP1LC3A, MIB2, SELENOM, CHMP1A, ZFPL1, ASPSCR1, DOHH, TMEM250, THAP4, COPE, HMG20B, MIIP, MXD4, RALY, ARFRP1, AP5Z1, GNA11, ZNF358, GPAA1, MPG,
CDC34, FAAP100, LZTS2, JOSD2, NT5C, FASTK, SIRT6, CCDC106, OAZ1, MRPL38, SELENOO, FAM174C, CAVIN3, MIGA2, GET4, PPP1R16A, TMEM259, SSNA1, NAGLU, TSPO, MACROD1, SCRIB, PTDSS2, OGFR, PIN1,
PPP1R37, DDA1, ALKBH7, PEX10, IKBKG, PAXX, NELFB, TUSC1, TRMT2A, TSPAN4, ARL2, MAP1S, C1orf159, TOM1, NDUFA11, TELO2, MRPL4, AGAP3, NELFA, ATG4B, ABHD16B, TNIP2, GPS1, PUF60, SLC39A3,
NFKBIL1, ZDHHC8, MRPS34, LMAN2, SPSB3, BSG, ZNF598, ARSA, RPS19BP1, TBL3, FAM89B, ADRM1, TMEM129, SDHAF1, UBALD1, ANTKMT, TRABD, TP53I13, DUS1L, ECI1, SCYL1, CDK2AP2, REXO1, GLI4, AURKAIP1,
SIVA1, MRPS26, TBCB, POLR2L, AIP, NOSIP, ALDH16A1, PIAS4, MAP2K2, OXLD1, MRPL28, ZBTB17, CEP170B, BBLN, CAPN10, SF3A2, METTL26, IDUA, VPS51, CTDP1, TMEM115, C8orf82, C16orf86, PLPP7, ADCK5,
SGTA, AKT1, RHOT2, SLC2A4RG, WIZ, ZNF579, ARHGDIA, UCKL1, SPSB2, FAAP20, RABEP2, CIAO3, RAB40C, PANK4, SIX5, GUK1, B3GAT3, RP4-583P15.15, EHD1, LIME1, ABCD1, PARP10, SCAF1, MED26, TSC22D4,
TRADD, APBA3, RAB11B, INTS11, MRPL43, RPUSD1, H1-10, POLR2E, NAA38, TRIR, LMF1, IRX2-DT, PLEKHF1, GAK, SAMD1, ATG4D, RGS19, PHPT1, RHBDD3, DECR2, THAP7, LMF2, H2AJ, CCDC22, BCKDK,
IGSF8, TRAPPC6A, RPS28, POP7, FZR1, ZNF865, GMEB2, TRIP6, CLCN7, CCDC124, STUB1, NAGPA, C1orf35, LYPLA2, HPS1, CTU1, PLEKHJ1, POLD4, UNC93B1, RHOD, UPF1, PNKP, GRAMD4, SLC10A3, CYBA,
NDUFS8, PWWP2B, YIF1A, DPM3, CHADL, PGAP6, FAM50B, NUDT22, HOMER3, ZNRD2, CFD, DAPK3, ELOB, TMEM175, GPR137, DGCR6L, MOSPD3, NDUFB7, WFS1, SLC25A6, ARRDC1, LRPAP1, FAM234A, ZNHIT2, C1orf122,
ARHGEF18, DGCR2, GPX1, GRINA, LZTR1, B4GALT2, HGS, LRRC47, AC002398.9, MED25, GNB2, SDF4, INTS1, CHMP6, PACS2, WRAP73, ROMO1, CFAP410, EMD, MTG2, MAF1, MXRA8, MMP17, CST3, HSPBP1
